response to testosterone
Sus scrofa, Gene Ontology annotations

Any process that results in a change in state or activity of a cell or an organism (in terms of movement, secretion, enzyme production, gene expression, etc.) as a result of a testosterone stimulus.

Identifier: GO:0033574
Synonyms: response to testosterone stimulus
Parent terms: is a response to lipid; is a response to ketone
Child terms with annotated genes: cellular response to testosterone stimulus (1)
Aspect: biological process
Evidence codes: IEA electronic annotation

Genes annotated directly (2):
- NKX3-1 (NK3 homeobox 1): involved in, IEA
- AR (androgen receptor): involved in, IEA

Further genes annotated to more specific terms (1):
- SPP1 (secreted phosphoprotein 1)
